positive regulation of protein catabolic process (GO:0045732)
Drosophila melanogaster, FlyEnrichr library GO Biological Process 2018

Set type: genes annotated to a Gene Ontology biological process

Genes (22):
Apc, Apc2, CG4238, CkIalpha, CSN5, ctrip, Cul4, dco, Fbw5, Fsn, gus, Hecw, l(2)gd1, Lon, Nedd4, Oda, pic, SAK, sgg, Smurf, Su(dx), vih
